Phenotype: increased aggression towards humans
Species: Mus musculus
Database: Mouse Genome Informatics, Mammalian Phenotype annotations of single-gene genotypes
Description: when compared to controls, subjects exhibit greater than the normal level of domineering, assaultive posture and/or hostile physical action toward humans
Identifier: MP:0001357
Synonyms: aggression to humans; increased aggression to humans
Parent terms: is a increased aggression

Genes whose perturbation gives this phenotype (4):
- Maoa (monoamine oxidase A): Maoa<Tg(H2-K1-Ifnb1)8Seif>/Y PMID:7792602; Maoa<Tg(H2-K1-Ifnb1)8Seif>/? PMID:7792602
- Nr2e1 (nuclear receptor subfamily 2, group E, member 1): Nr2e1<frc>/Nr2e1<frc> PMID:11997145
- Nt5e (5' nucleotidase, ecto): Nt5e<tm1Lft>/Nt5e<tm1Lft> PMID:15583013
- Rtl4 (retrotransposon Gag like 4): Rtl4<tm1.1Fuis>/Rtl4<tm1.1Fuis> PMID:26402067
